Disease: Meningothelial meningioma
Species: Homo sapiens
Database: DisGeNET, all sources
UMLS: C0334605
Class: Neoplastic Process

Score 0.3 or more (12):
- AKT1 (AKT serine/threonine kinase 1)
- ALAD (aminolevulinate dehydratase)
- CST3 (cystatin C)
- CSTB (cystatin B)
- CTSL (cathepsin L)
- HES1 (hes family bHLH transcription factor 1)
- NF2 (NF2, moesin-ezrin-radixin like (MERLIN) tumor suppressor)
- PGR (progesterone receptor)
- PTEN (phosphatase and tensin homolog)
- SMO (smoothened, frizzled class receptor)
- MLLT10 (MLLT10 histone lysine methyltransferase DOT1L cofactor)
- BAP1 (BRCA1 associated deubiquitinase 1)

Score below 0.1, mostly text-mined (3):
EGFR SST TERT
